Organism: Homo sapiens
Source: miEAA, NPInter mature

microRNAs (1):
- hsa-miR-106a-3p

microRNA set: RP11-330L19.4
